# BH4-deficient hyperphenylalaninemia D

Organism: Homo sapiens
Source: Alliance of Genome Resources disease annotations
Evidence codes: IAGP association of genotype and phenotype

A tetrahydrobiopterin (BH4)-deficient hyperphenylalaninemia that is characterized by mild transient hyperphenylalaninemia often detected by newborn screening and that has material basis in homozygous or compound heterozygous mutation in the PCBD gene, which encodes an enzyme involved in the salvage pathway for BH4, on chromosome 10q22.

Associated genes (1):
- PCBD1 (pterin-4 alpha-carbinolamine dehydratase 1): implicated, IAGP

Identifier: DOID:0081131
Synonyms: CADH deficiency; HPABH4D; HYPERPHENYLALANINEMIA, TETRAHYDROBIOPTERIN-DEFICIENT, DUE TO PTERIN-4-ALPHA-CARBINOLAMINE DEHYDRATASE DEFICIENCY; Hyperphenylalaninemia with Primapterinuria; PCBD DEFICIENCY; pterin-4 alpha-carbinolamine dehydratase 1 deficiency
Parent terms: is a autosomal recessive disease; is a tetrahydrobiopterin (BH4)-deficient hyperphenylalaninemia; is a phenylketonuria
